Organism: Homo sapiens
Source: miEAA, miRPathDB GO Cellular component mature

microRNAs (4):
- hsa-miR-10a-5p
- hsa-miR-185-5p
- hsa-miR-6124
- hsa-miR-6825-5p

microRNA set: dendritic spine
